Organism: Danio rerio
Source: Gene Ontology annotations
Aspect: biological process
Evidence codes: IMP mutant phenotype

Genes annotated directly (1):
- vps18 (VPS18 core subunit of CORVET and HOPS complexes): acts upstream of or within, IMP PMID:41526335

GO term: neutrophil apoptotic process
Any apoptotic process in a neutrophil, any of the immature or mature forms of a granular leukocyte that in its mature form has a nucleus with three to five lobes connected by slender threads of chromatin, and cytoplasm containing fine inconspicuous granules and stainable by neutral dyes.
Identifier: GO:0001781
Synonyms: apoptosis of neutrophils; neutrophil programmed cell death by apoptosis; programmed cell death of neutrophils by apoptosis; programmed cell death, neutrophils
Parent terms: is a inflammatory cell apoptotic process; is a myeloid cell apoptotic process; is a leukocyte apoptotic process; part of neutrophil homeostasis
